# translation elongation factor binding

Organism: Mus musculus
Source: Gene Ontology annotations
Aspect: molecular function
Evidence codes: IBA biological aspect of ancestor; IDA direct assay; IEA electronic annotation; ISO sequence orthology; ISS sequence or structural similarity

Binding to a translation elongation factor, any polypeptide factor involved in the peptide elongation in ribosome-mediated translation.

Genes annotated directly (4):
- Habp4 (hyaluronic acid binding protein 4): enables, ISS
- Hsf1 (heat shock factor 1): enables, ISS; IEA; ISO
- Serbp1 (serpine1 mRNA binding protein 1): enables, IDA (has input Eef2) PMID:34815424
- Zpr1 (ZPR1 zinc finger): enables, IBA

Identifier: GO:0061770
Parent terms: is a protein binding
